Organism: Homo sapiens
Source: TISSUES (Jensen lab), knowledge channel; confidence from 1 to 5
Aspect: BrendaTissueOBO

Genes annotated directly: confidence 4, UniProtKB-RC (1555):
LIPC, SLC7A8, PGA5, CYGB, HEG1, AHCYL1, COLEC11, STXBP2, CCL2, CRIPT, AGMAT, SLC7A13, PKN1, MRM3, EEF1E1, BHMT2, ADAR, ACOX2, STX5, SLC14A2, CDH6, PLAAT4, UFL1, FKBP14, ZBTB20,
IGSF8, DDAH1, GAS2, YBX3, SLC9A1, GSTT1, RORA, ATP6V1B1, CMTM4, BHMT, ARF1, FAM222B, QPRT, CLCNKB, TNFRSF9, CA2, NOL9, VEGFA, MCCC1, AUNIP, ACOT4, RHBDF2, TNS3, RBM25, MPST,
MYDGF, ERCC8, OPCML, NPHP4, EIF4E2, PNPLA1, TMEM63A, TRIP6, NCLN, FER1L6, EPS8L2, RPLP2, HYAL2, TRAF2, RTTN, AGRN, DNAJC22, TRIM45, ALDH18A1, OCRL, CTSF, CD99, SLC22A15, CPT1C, SPHK1,
LLPH, RITA1, SH3YL1, APLN, YIPF5, ACP2, CNN3, GAPDH, ARHGEF40, KRT23, LGALS9, AACS, SEC14L2, WDFY3, PSMC3, NME5, TXNDC15, ARL17B, ELAPOR2, TRIM34, RGS3, DISP1, RPA3, TSHZ1, PEX2,
COL4A6, ACSM5, KCNH6, ZFHX4, ACTB, GOLM2, KCNJ15, PARP3, SDC1, KDF1, PARK7, SMN1, NDUFA8, FOLR1, SERF2, DPCD, WSCD2, JMJD8, GAL3ST1, PPP2CB, GC, CLIC3, TMEM14B, PIN4, BOLA2B,
HSD11B2, EARS2, FYRD1, KCNJ16, TSPAN15, EGFL7, PPFIA2, ZNF841, KCNV1, ANKRA2, NFKBIA, CALM1, GNS, WWC2, PDAP1, SMAD2, ELMOD1, NAA60, SLCO1C1, LARGE2, SNAP47, EIF1B, HTRA2, TMEM9, BTD,
EIF4G2, RBBP7, GALNT11, NECAP1, TMEM53, SLC13A2, NEDD4L, TMEM183A, TMEM175, CARNS1, MBIP, SERHL2, DLAT, PAIP1, SLC4A10, WARS2, RGS2, WDR81, VTI1B, PIP4P2, GDE1, RNF24, SECTM1, DYRK4, TRPV4,
ATP5ME, AZIN1, ATP7A, CLEC2B, GK5, LRRC8E, AQP3, PDPK1, TRIT1, CFLAR, ZNF438, WAC, GTPBP4, TRAM1, AP2S1, RSRC1, PSPC1, SMOX, WNT5A, CRCP, DMRT2, NDUFS4, MYO1C, GPATCH4, ETNPPL,
SCNN1G, GGCT, TRPV6, ATP1A4, AGA, STX16, COL4A4, MARK3, TSNARE1, BOLA2, ATRAID, SCYL3, WNK4, PLAA, RRN3, UBL5, MICU1, SMARCAD1, LYPD1, ARHGAP5, GATM, KALRN, AHNAK2, RWDD3, CLDN15,
CBX5, STC2, ATG4A, XPNPEP2, ATP5MF, RPL27A, IYD, SLC12A3, TGFA, SAV1, SLC30A4, MDK, HNRNPA1, ERLEC1, ZNF335, GAS6, NUDT16, CALM2, PAQR3, SLC6A12, GHITM, ELOVL1, CC2D1A, TAFA1, ENPEP,
ALDH4A1, CORO1A, NPHS2, RPP30, FBP1, ZNF213, NOB1, PRDX1, CTXN3, MAGEF1, PLAU, AAAS, RAB6A, CGGBP1, CYP4V2, HOXD4, PIGP, SURF1, GALNT4, SNU13, ZC3H11A, AASDHPPT, SLC7A1, SSX4, RPL23,
BMPR2, AIFM1, PDE7A, ABCB8, GALNT9, PCBD2, UTP11, OPA3, PSMA4, AVPR2, TSC22D1, SLC22A13, PARP6, CRHBP, FAF1, SLC25A36, TIGD5, GFPT2, DDIT4, SNX9, RAB6C, HSD17B11, VIL1, DAPP1, UQCRFS1,
SLC6A19, TKT, UNC13B, UFM1, SLC22A9, STRIP2, CHMP6, DEPDC7, OSTF1, ZNF354C, IL18, SLC60A2, SLC7A10, SP100, F2RL1, RXRA, GRTP1, SNX10, CALCR, MED21, FGF9, RNASEL, PCYOX1L, NR2F2, CLIC4,
PLSCR1, TOR1B, A8K9N1_HUMAN, GLRX, OXCT1, ARL1, TIMP3, TMEM35B, CLN6, CTHRC1, SLC10A7, B3GALNT1, MEAK7, SDR42E1, APC2, RRP1, CDCA8, TKFC, KCNJ1, GPX2, PPM1B, PC, DAO, ZHX1, ANP32A,
PJA1, CAT, TNRC6A, FLRT3, HKDC1, ZNF641, HERPUD2, PIP5K1B, SLCO4A1, SSX4B, CCNO, RANGAP1, CYP4A11, OSTC, SERPINA3, TRIB1, SLC2A2, NCAPH, ASPA, REXO2, UCKL1, P2RY2, LEO1, ARHGAP21, NMNAT3,
INSC, PODN, PNISR, PGA4, APOO, C1GALT1, GMNN, PLVAP, CALB1, LBH, FGF13, SMS, PCSK7, F8WBD0_HUMAN, CGNL1, DPP4, XXYLT1, TYK2, TOMM34, COBLL1, FBXO6, SPTLC3, UNC93B1, MIOX, NR0B2,
GM2A, PMEPA1, KIAA0319L, PGAM5, BLCAP, FEM1A, CFH, APBB2, GRINA, HUS1, ALDH1L1, KLHL22, RNLS, PCCA, YIPF6, UPK2, FARS2, CLCNKA, STARD3NL, NPRL2, NPR3, TXNDC12, PACS1, CAPN1, TTC19,
RPL36AL, HDAC8, DYNLRB1, CALM3, RNF135, ARHGEF28, PPT2, SUCNR1, RILP, DPH2, TOR1A, ICE2, ACER3, PLCD4, SLC4A7, SYCP2, APRG1, HACD3, FXYD4, USP21, TVP23B, HIKESHI, ABHD12, IL10RB, ZYX,
MRPS11, NGRN, CELSR1, ERH, GSTP1, SLC22A2, FABP4, PSMB7, CDK7, SCNN1A, MPHOSPH6, NEK6, EGFLAM, MALL, PMPCA, BLTP2, KLF15, PARD6A, PGA3, IGFBP3, CPSF6, TINAGL1, BSND, MRPS30, PSAP,
THRA, CHMP5, CCDC90B, PFKL, CLCN5, IGSF11, PPP2R5D, ZNF7, FAM114A1, NME7, KGD4, NDRG1, MICU2, RPS17, PAXBP1, SOX13, BCL2L15, SLC29A3, SLC39A11, STMN2, TFF1, ATP5PF, DPM1, ATP2A2, PTPRA,
TIMM8A, SLC66A2, RDH11, PRODH, CRYZ, PGGT1B, GNAI2, C18orf54, TRIM46, METRN, PYROXD1, STK40, TRPC4, DDX51, SNX24, UQCR10, TXNDC9, SHISA5, UBR4, LYSMD3, PLA2G15, TINAG, PTGER3, DFFA, MOB4,
ADPGK, ZNF326, SMARCA1, LTAP1, KLHDC2, MGST3, PKHD1, GMPPA, ATP6V1A, ARAF, DEPDC4, MTCH1, RNF8, ABCC4, FXR2, NFYB, APOBEC3G, HPS3, ADM, RDH12, SULT1A4, CRP, SLC4A4, KRABD5, LIN7B,
LMF2, ZNF350, PEX5L, CTSH, ATP5F1E, INVS, CLNS1A, NDUFC2, HOGA1, DPEP1, PAX2, NAPSA, DDX54, HADHB, TREH, TMEM87A, PTPMT1, CNPPD1, ITSN1, DPY19L2, MAT2A, ZMIZ2, CRIPTO, SLC27A2, VEGFC,
TMEM14A, C5orf15, PLOD2, GRWD1, RPL8, PRUNE1, SAR1A, CLEC7A, NPDC1, H0YN99_HUMAN, PTGR1, VNN2, MTMR14, DNAJA3, CNRIP1, TLE1, CUZD1, SLC47A2, PNPT1, FDFT1, DIDO1, WRAP53, RUBCN, GGT1, NEURL4,
GLIPR1, AMACR, COL4A3, FPR1, CEP104, PTCD1, SESTD1, ARHGAP10, ZNF385D, COMMD1, HES1, SLC39A1, CCDC14, CASP9, CCNQ, USP34, SPP1, NCK1, GPRC6A, TTPA, CTSV, CATSPERZ, MMADHC, CAP1, PPFIA4,
COX6B1, BRMS1, KCNE4, NR3C2, LRP6, ASPM, ZMYM5, CLDN19, SNX8, SLC26A6, ARL4C, ABLIM1, ZMYND10, FXYD3, FGL1, RHCG, GFER, FSTL1, ESRRG, TAF10, TMEM52B, CALCOCO2, DUT, A8K613_HUMAN, CAV2,
UGT3A1, ARPC4, SIRPA, TSPAN13, STIM2, CELA3B, PTK6, KNSTRN, CYP27B1, EFHC1, SHISA4, GDF3, DPP3, TUFT1, SPG11, H3BMM0_HUMAN, MT2A, RSL24D1, UBASH3B, DYNC1I2, ZC3HC1, NDUFA12, DIS3L, SLC35G1, MLF1,
F8, TMUB1, TST, NAGK, P2RX4, VPS72, ABI3, AIF1L, ANTXR1, FRYL, CLK4, EYA1, FOXI1, GNPDA2, NONO, IMPA1, HECTD4, UBE2M, ELK1, AOC1, TRAK1, USP5, BIRC7, VPS16, PGM2,
AQP6, GJB3, MED7, NDUFS5, VTA1, TFDP2, SPAG9, TMEM216, VIPAS39, PDZK1IP1, ARG2, GUCY1A1, SULT1A3, ARMCX3, ARMH4, ACSM2A, CCNH, CUL2, SLC34A3, KLHL3, FN3K, PTGES3, RTL4, TMED3, DRC8,
ATP6AP2, C1orf198, NFATC3, KRIT1, MPPED2, DHX32, HNF4G, GPR146, SUPT20H, FN3KRP, SPATA13, GTF2F2, MORF4L1, DNAJB6, KIRREL1, ATP1B1, SLC28A1, SPR, CD151, ETV1, SLC22A12, CHMP4C, ZNG1A, HOXD8, A8MZD0_HUMAN,
SPTSSA, TAB2, DBT, SLC6A8, HPS6, COTL1, CRELD1, ALKBH6, PCCB, HINT2, SULT1C2, SET, ITGB5, PAX8, BPTF, GLYATL1, NECTIN3, CCDC134, DHRS12, HIF3A, GGPS1, CTH, FRMD3, VMP1, WDR83,
SLC26A1, SVIL, APAF1, CLIC5, TEF, GYS1, CSRNP1, TOR3A, MAP2K6, TMEM207, SRXN1, SLC9A3, DNASE1, SLC28A2, FKBP9, TMEM174, IRF3, MCCC2, UGT1A10, COQ3, MRM1, C1orf115, KDELR3, SLC5A10, CD70,
NAT14, SDCBP, UGT1A9, HECTD1, NUGGC, POLR2L, ATP6V1B2, PTPRO, C2orf15, LMNA, TMEM138, RORC, LSM3, FAM151A, AKR1B1, CASR, TPMT, FTCD, ANK3, MMP21, ETV6, WDR77, AKR1A1, ABHD12B, EDN2,
ELF3, PCK1, SCTR, ING3, IRX2-DT, HNF4A, DPYS, SLC17A1, SCN3A, USH1C, TM4SF18, ASB2, PRKCG, RBBP6, CTBP2, RFK, MED15, SZT2, CAPZA2, BRINP1, AKIP1, ZFAND3, TMEM161A, NOL7, ASS1,
PSPH, CCNI, OSR2, PORCN, DHRS7B, RND3, LRP2, RPP14, KATNAL1, KRR1, TGM2, KCNJ10, TUFM, TPM3, HAVCR1, DOCK4, PGRMC2, RNF186, SLC22A3, EHBP1, LDHB, PARP10, AGTRAP, IDI1, DPY30,
CXCL5, S100A16, KCNQ1, FXYD2, FPGT, SYNE1, RBM41, TWF2, COMMD10, PRICKLE3, SLC1A5, PCSK5, TMEM39A, FBXO11, ATG7, METTL1, TMCC1, ADM2, ZNF581, SYNCRIP, TMEM51, ZNF410, NVL, GRK4, ARID4B,
SPN, EFHB, CCM2, DCAF16, SLC17A9, LRG1, VEPH1, CDK5RAP2, GDNF, ELF5, VPS4A, ZNF618, TP53, OAT, ATP5F1C, TFB1M, GRB10, TRPM6, PLXNA4, GPAT3, SORBS2, ST7, TNFAIP8, MLH1, TLE2,
UQCRB, UFC1, VKORC1, RNF34, TRIM6, CLTRN, ATP6V0B, DAPK3, UBE2W, SLC22A6, STAT3, TRIO, RABL6, TRAF3IP2, NPR2, FCHO2, THRB, LDAH, CDK5RAP3, SNX11, THYN1, ACAT2, PTH1R, HEATR6, OXA1L,
SLC30A8, SLC5A2, ATP6V0A4, ZNF236, HAUS4, GLYAT, SLC7A9, RUSF1, MALT1, KAT14, EPHX2, CLPTM1, SLC4A11, FABP1, CMKLR1, PROM2, ATP12A, HSH2D, TNNI1, FNTB, IFRD2, SACK1D, HYI, PDGFRL, FLII,
QPCTL, SLC38A7, PARVG, QSOX1, CYP4F2, LFNG, MTFR2, VKORC1L1, CASK, RNF216, KIF22, PLA2R1, ACSF2, KNG1, DHTKD1, RBP5, RGL3, KIF2C, SLC22A5, AMOTL2, TIMM17A, UBE2V2, WDR72, NUDC, SRD5A1,
MOGAT1, NAP1L2, ARHGEF10L, GTF3C5, ALG13, PARD3, FNDC3B, POLN, EFCAB7, NSA2, HHLA2, RBMX, EMC2, POPDC2, SLC24A5, PAFAH1B1, GIN1, LMO2, NF1, CNDP2, ACTR6, XRN1, SLC22A16, NOXA1, CDKN2C,
PKM, GPX3, TGS1, PIM1, PSMA7, PLLP, NDUFS1, LYG1, PDLIM7, PHACTR3, ZNF215, FAAH2, LZIC, AVEN, NRF1, TCEA1, MYO15B, PCSK6, NOAZFP, RPL27, MTARC1, ARPC4-TTLL3, ILDR1, CLDN8, DIP2C,
RNF13, GYPA, SLCO3A1, ESRRA, PRR5, LIMS4, DOCK7, AGTR2, ZNF566, NECAB1, GBA2, TSEN34, NOX4, SLC2A9, RPA2, LOXL2, NCOA7, TSPAN2, NOX5, COMMD8, SLC2A6, GLIS2, RNASE7, POLD4, MBD5,
PPP6C, SLC3A1, MAIP1, AKAP5, QTMAN, SNRPA1, NUP62, NUPR1, DOK5, UPK3A, SYMPK, UMOD, CD320, SLC36A2, CDH16, ZNF219, PAWR, ZDHHC9, LXN, POU5F1B, ZCCHC17, STK32A, CEP57, CA12, ADRA2C,
LMBR1L, SLC35A5, ENO1, MTTP, XRCC6, CNOT8, RPS24, PRMT6, GRN, TMEM154, KLHDC7A, ZNF343, COPZ1, COCH, EVC2, DNM3, TMEM11, MAN1A1, SERTAD4, CHURC1-FNTB, CENPS, CRTAP, SLC22A11, KCNK1, U2SURP,
KCNS3, HNMT, SLC6A18, CENPL, SMAD1, OGDHL, GLRX3, RPL14, RNF19B, GPHN, RGS9BP, SLC15A2, PAM, DCTN5, CYRIB, IRF5, CDCA7, ATP6AP1, FHIP1B, EHHADH, GPR137B, MRPL49, MRPL48, TAB3, SPTLC1,
IDH1, NDUFA2, STC1, FAS, TBX3, ARSL, MROH7, USF1, SCNN1B, PMP22, DEFB1, CRTC2, RPL28, PLEKHM2, OLA1, ANAPC13, OTUD5, PLEKHO1, OSBP, PISD, ZC3HAV1, CHIA, CDC73, UPK1B, DGUOK,
TPD52L2, B3GNT2, ARL17A, SF1, ACMSD, LPCAT2, SRRT, TUBGCP6, CTSD, CCT3, ASB3, ZNF639, NIPBL, SLC17A4, PRMT2, BNIP3L, MR1, PLG, S100A11, GRIK4, MUC20, PCTP, RABAC1, ANKRD13C, SLC39A5,
SLC16A4, GPRASP2, ITCH, NDUFB5, P3H4, FTL, CYP2C8, TMEM163, GPATCH1, NR2F6, MOCS1, PSCA, UGT2B7, ZNF396, LITAF, ACVR1B, GFRA1, MTNAP1, ARF4, TOM1L1, RILPL2, SERPINB7, SLC13A3, GNL2, PUS7,
EPHB1, RNF7, TCIM, SGSH, SPMIP4, FASTKD4, C1orf56, SNAPC5, SYNPO, POLR1F, DYNC2LI1, MLC1, GATB, SIGMAR1, MON1B, RPS16, FSTL5, NSL1, POLR2J, CDKN1B, SLC6A13, TMEM106A, USB1, KCNK10, PGAP2,
NAALADL2, ALDH8A1, FUT6, KLRC1, MRPS5, CSF1, SLC13A1, LRRN4, CENPW, KISS1R, HSD17B7, TAF1A, PM20D1, NEMF, HGD, TBC1D7, PRMT9, PPP1CA, MUTYH, CERKL, HCAR1, KRTCAP2, MRPS6, RARRES2, WFDC1,
PPIL2, RHPN2, DUSP6, UBAP1, AP2M1, GSS, DOCK6, ZCCHC4, SH3BGRL, C11orf87, RAB5B, EGF, GINS4, ICAM1, PGM1, PSMB5, SARDH, HDGFL2, DKK3, ADAM15, CYP4A22, SNX21, ANAPC15, FAXC, CYP27A1,
FANCG, FUT5, PSMA3, KCNK3, IL6R, SLC22A7, NRAS, FRK, PRUNE2, KYAT1, TNFRSF11B, PCDHB14, KCNK5, TGDS, IRX2, SUMO3, SLC29A4, VAV2, COL6A1, MMP26, CLDN10, RAB42, ACSM3, FADS1, ANO10,
SLC60A1, MYO3B, MS4A12, STK11IP, MPV17L, SMN2, GRHL3, GUCY1B1, PTGER1, SLC34A1, TRMT2A, SLC35F6, DIAPH3, RMND1, BCL7A, MKLN1, STAU1, PAQR5, MME, NR3C1, INSRR, SLC25A1, TFEB, ASPG, KRT33B,
PHACTR2, GPR87, SLC20A1, CA7, ATAD3C, SLF2, TGFBI, POP5, NFE2L3, TBC1D31, PSMD13, CXCL8, ABHD14B, BBOX1, MARVELD1, AGPAT2, SLC33A1, GMFB, CLEC4E, AFAP1, CHDH, NOL3, ZFAND6, ESYT1, SCRN3,
NPL, PQBP1, ATP13A1, RTN3, DNAH6, CEP57L1, RIBC2, BICDL1, ZNF493, MRPL30, KRT8, SH3GLB1, OCIAD2, CTC1, GHRL, PRCP, TNS2, BCAR3, STMN1, ELMO1, PANK4, DNPH1, CSTF2, HEPACAM2, ARSD,
J3KTN4_HUMAN, SC5D, GPX1, RAN, PATJ, TBC1D16, HARS2, TMX2, PKD1L2, CERS2, DIO1, GBF1, RALGAPA2, EPC2, MLPH, RAP1A, CALCOCO1, UPK1A, CDAN1, DNAJB12, AQP2, CYRIA, VAMP4, MITF, DHH,
SLC38A5, RNPS1, NRP1, SLC23A3, SNAPC1, ZNF365, EZR, LIMS3, OPRD1, CDCP1, ATP2A3, E2F4, LMF1, RPL36, CTNS, CHAC2, CTRC, FAHD1, S100A5, GPR17, AMY2B, ACTR1A, ALDH7A1, NT5C3A, COL4A5,
DMTN, PTMS, CABIN1, SENP8, ZHX2, B5MC82_HUMAN, ERG28, RANBP6, P2RX5, SLC7A7, GALNT10, NUDCD2, HPSE, P2RX1, DNAJC25, CARD8, PLA2G1B, XYLB, ZFP41, SEC63, HHIPL2, RINL, HMOX2, KLK1, SLC23A2,
KL, TMSB10, GCA, BBS4, RGS9, SLC4A9, COL18A1, PDCD10, ARPP21, ATP6V0D2, EMILIN2, NUP42, ARSF, SLC17A3, PLEKHG3, SF3B2, TMEM38B, UPP2, ATP5MG, WDR24, POLR2C, SNRPN, DMRTA1, RAPGEF3, FAM171A1,
SLC35B3, LYPD3, NPR1, NHERF2, NUTF2, MAPRE3, SKIL, ZNF394, CLCF1, EMSY, SLC66A1, NCAM1, GGT6, NDUFV1, MMP7, HES4, SLC43A3, AGXT2, GIGYF2, TLR4, ZNF148, LIPT1, GALNT6, IRS4, SLC35H1,
GRHPR, HAO2, LIMS1, PEPD, NOS2, TBCD, CETN2, EPM2A, SLC7A11, CD40, STEAP3, MRAP2, GFAP, CLDN1, KANK4, VAMP3, KCNIP2, MGAT1, SLC23A1, BZW2, PML, SLC22A8, PSMC6, BNIP1, PRKCI,
PAAF1, AURKA, AQP1, MID2, KLHL14

Term: urinary tract
The organs of the body that produce and discharge urine. These include the kidneys, ureters, bladder, and urethra.
Identifier: BTO:0001244
Parent terms: is a viscus
Child terms with annotated genes: kidney (1349); ureter (3); urinary bladder (231)
